Organism: Bos taurus
Source: Gene Ontology annotations
Aspect: biological process
Evidence codes: IEA electronic annotation

Genes annotated directly (1):
- ATF2 (activating transcription factor 2): involved in, IEA

GO term: intrinsic apoptotic signaling pathway in response to hypoxia
The series of molecular signals in which an intracellular signal is conveyed to trigger the apoptotic death of a cell. The pathway is induced in response to hypoxia (lowered oxygen tension). Hypoxia, defined as a decline in O2 levels below normoxic levels of 20.8 - 20.95%, results in metabolic adaptation at both the cellular and organismal level. The pathway ends when the execution phase of apoptosis is triggered.
Identifier: GO:1990144
Parent terms: is a intrinsic apoptotic signaling pathway; part of cellular response to hypoxia
